# IL-13

Organism: Homo sapiens
Source: DGIdb

Targets (4):
- ANPEP (alanyl aminopeptidase, membrane): NCI
- CXCL2 (C-X-C motif chemokine ligand 2): NCI
- LIF (LIF interleukin 6 family cytokine): NCI
- TLR3 (toll like receptor 3): NCI
